Set: Transcription by RNA Polymerase II (GO:0006366)
Species: Homo sapiens
Database: Enrichr library GO Biological Process 2026
Set type: genes annotated to a Gene Ontology biological process
Resource: http://www.geneontology.org/

Genes (217):
ABT1, ADRM1, ARRB2, ATF4, ATOH1, C5AR1, CBFB, CCDC124, CCNH, CCNK, CCNT1, CCNT2, CDC73, CDK11A, CDK11B, CDK12, CDK7, CDK9, CEBPD, COPS2, CREB1, CTDP1, CTR9, DDX21, DEAF1,
DEK, DRAP1, DTX1, E2F2, E2F3, EAF1, EAF2, ELL, ELL2, ELL3, ELOA, ELOA2, ELOB, ELOC, ELOF1, ELP2, ERCC2, ERCC3, ERCC6, ETS1, ETV1, ETV7, FAM170A, FOS, FOXE3,
GCM1, GCM2, GLIS3, GMEB2, GTF2A1, GTF2A1L, GTF2A2, GTF2B, GTF2E1, GTF2E2, GTF2F1, GTF2F2, GTF2H1, GTF2H2, GTF2H3, GTF2H4, GTF2H5, HSF2BP, ICE1, ICE2, IRF9, KLF13, LEO1, LHX1, MAF,
MAZ, MBD1, MED1, MED16, MED17, MED20, MED23, MED26, MED27, MED4, MED7, MNAT1, MNT, NCBP1, NCBP2, NCBP3, NCOA1, NCOA2, NELFA, NELFB, NELFCD, NELFE, NFAT5, NFE2L3, NFIC,
NFIL3, NFIX, NFKB1, NFX1, NFYA, NKX2-8, NKX3-2, NOCT, NR1H2, NR1H3, PAF1, PARP1, PAX1, PAX5, PBRM1, PCF11, PCID2, PDX1, PIR, PKNOX1, PMF1, POLR2A, POLR2B, POLR2C, POLR2D,
POLR2E, POLR2F, POLR2G, POLR2H, POLR2I, POLR2J, POLR2J2, POLR2J3, POLR2K, POLR2L, POLR2M, PPARG, PPARGC1A, PPP1CA, PPP1R10, RAD54L2, RARA, RBMX, RPRD1A, RPRD1B, RREB1, RTF1, RXRA, RXRB, SCAF8,
SETD2, SETX, SKIC8, SNAPC1, SNAPC2, SNAPC3, SNAPC4, SNAPC5, SOX5, SSU72, SSU72L1, SSU72L2, SSU72L3, SSU72L4, SSU72L5, SSU72L6, SUB1, SUPT16H, SUPT3H, SUPT4H1, SUPT5H, SUPT6H, TAF1, TAF10, TAF11,
TAF12, TAF13, TAF1A, TAF1C, TAF2, TAF3, TAF4, TAF4B, TAF5, TAF5L, TAF6, TAF7, TAF8, TAF9, TBP, TBPL1, TCEA1, TCEA2, TCEA3, TCEANC, TCEANC2, TCFL5, TFCP2, TFDP1, THRA,
THRB, TOX4, TRIM24, TRIP11, TRIP13, TSC22D1, TTF2, VDR, WDR82, XBP1, XRN2, YBX2, ZBTB1, ZBTB7B, ZC3H8, ZNF141, ZNF345
